# leukocyte migration involved in inflammatory response

Organism: Mus musculus
Source: Gene Ontology annotations
Aspect: biological process
Evidence codes: IBA biological aspect of ancestor; IEA electronic annotation; IMP mutant phenotype; ISO sequence orthology; ISS sequence or structural similarity

The movement of a leukocyte within or between different tissues and organs of the body contributing to an inflammatory response.

Genes annotated directly (20):
- Elane (elastase, neutrophil expressed): involved in, IBA; ISO; IEA
- Aoc3 (amine oxidase, copper containing 3): involved in, ISO
- Fut7 (fucosyltransferase 7): involved in, IMP PMID:11535629; IMP PMID:15843584
- Ccr6 (C-C motif chemokine receptor 6): involved in, IMP PMID:19050256
- Tbx21 (T-box 21): involved in, ISO; IEA
- S100a8 (S100 calcium binding protein A8 (calgranulin A)): involved in, ISS; IBA; IEA; ISO
- Hc (hemolytic complement): involved in, ISO
- Ppbp (pro-platelet basic protein): acts upstream of or within, IMP PMID:23550035
- Cmtm4 (CKLF-like MARVEL transmembrane domain containing 4): acts upstream of or within, IMP PMID:36271145
- Adam8 (a disintegrin and metallopeptidase domain 8): involved in, IMP PMID:20194813
- Itgam (integrin alpha M): acts upstream of or within, IMP PMID:23550035
- Ccl2 (C-C motif chemokine ligand 2): involved in, ISO; IEA
- Rtn4 (reticulon 4): involved in, IMP PMID:21183689
- Itgb2 (integrin beta 2): involved in, ISO
- Cx3cl1 (C-X3-C motif chemokine ligand 1): involved in, ISS; IEA; ISO
- S100a9 (S100 calcium binding protein A9 (calgranulin B)): involved in, ISS; IBA; ISO
- Alox5 (arachidonate 5-lipoxygenase): involved in, IMP PMID:28965882
- Cd24a (CD24a antigen): acts upstream of or within, IMP (occurs in brain) PMID:15314074
- Jam3 (junction adhesion molecule 3): acts upstream of or within, IMP (occurs in lung alveolus; results in movement of leukocyte) PMID:15879142
- Gm5849 (predicted gene 5849): involved in, IBA; ISO

Further genes annotated to more specific terms (7):
- Ffar2 (free fatty acid receptor 2)
- Lbp (lipopolysaccharide binding protein)
- Mdk (midkine)
- Ninj1 (ninjurin 1)
- Ptn (pleiotrophin)
- Slamf1 (signaling lymphocytic activation molecule family member 1)
- Slamf8 (SLAM family member 8)

Identifier: GO:0002523
Parent terms: is a leukocyte migration; part of inflammatory response
Child terms with annotated genes: leukocyte chemotaxis involved in inflammatory response (8)
